Synechococcus phage syn9: curated Gene Ontology annotations
Source: UniProt-GOA
Evidence codes: ISS sequence or structural similarity

oxygen evolving activity (molecular function, GO:0010242)
- psbD (Photosystem II D2 protein): enables, ISS
